Organism: Xenopus tropicalis
Source: Gene Ontology annotations
Aspect: biological process
Evidence codes: ISS sequence or structural similarity

Genes annotated directly (1):
- batf (basic leucine zipper transcription factor, ATF-like): acts upstream of or within, ISS

GO term: T-helper 17 cell lineage commitment
The process in which a CD4-positive, alpha-beta T cell becomes committed to becoming a T-helper 17 cell, a CD4-positive, alpha-beta T cell with the phenotype RORgamma-t-positive that produces IL-17.
Identifier: GO:0072540
Synonyms: T-helper 17 cell fate commitment; Th17 cell lineage commitment; Th17 fate commitment
Parent terms: is a T-helper cell lineage commitment; part of T-helper 17 cell differentiation
